Disease: Alcoholic Intoxication
Species: Rattus norvegicus
Database: Rat Genome Database disease ontology annotations
Description: An acute brain syndrome which results from the excessive ingestion of ETHANOL or ALCOHOLIC BEVERAGES.
Identifier: DOID:9000499
Synonyms: Drunkenness; Drunkennesses
Parent terms: is a Alcohol-Related Disorders
Evidence codes: IDA direct assay; IEP expression pattern; ISO sequence orthology

Genes annotated directly (16):
- Fos (Fos proto-oncogene, AP-1 transcription factor subunit): IEP PMID:12351928; IEP PMID:26727528
- Per2 (period circadian regulator 2): ISO from CTD PMID:15608650
- Npsr1 (neuropeptide S receptor 1): IEP PMID:19860802
- Mir182 (microRNA 182): sexual dimorphism, ISO PMID:32937997
- Mir21 (microRNA 21): sexual dimorphism, ISO PMID:32937997
- Bdnf (brain-derived neurotrophic factor): ISO PMID:19861148
- Ngf (nerve growth factor): ISO PMID:18639986; ISO PMID:19861148
- Nr3c1 (nuclear receptor subfamily 3, group C, member 1): sexual dimorphism, ISO PMID:20731635
- Mir146a (microRNA 146a): sexual dimorphism, ISO PMID:32937997
- Arc (activity-regulated cytoskeleton-associated protein): disease progression, ISO PMID:26708208
- Nps (neuropeptide S): IDA PMID:19860802
- Ntrk1 (neurotrophic receptor tyrosine kinase 1): ISO PMID:19861148
- Drd2 (dopamine receptor D2): treatment, IDA PMID:28300818
- Ifng (interferon gamma): treatment, ISO PMID:9514301
- Gdnf (glial cell derived neurotrophic factor): ISO PMID:24061482
- Ntrk2 (neurotrophic receptor tyrosine kinase 2): ISO PMID:24061482
